immunodeficiency 88
Xenopus tropicalis, Alliance of Genome Resources disease annotations

A primary immunodeficiency disease that is characterized by the development of disseminated mycobacterial disease following vaccination with BCG and that has material basis in homozygous mutation in the TBX21 gene on chromosome 17q21.

Identifier: DOID:0061058
Synonyms: IMD88; immunodeficiency 88, mycobacteriosis, autosomal recessive
Parent terms: is a autosomal recessive disease; is a primary immunodeficiency disease; is a Mycobacterium Infections
Evidence codes: IEA electronic annotation

Associated genes (1):
- tbx21 (T-box 21): implicated via orthology, IEA based on TBX21 (Hsa)
